# positive regulation of cilium assembly

Organism: Pseudomonas aeruginosa PAO1
Source: Gene Ontology annotations
Aspect: biological process
Evidence codes: IMP mutant phenotype

Any process that activates or increases the frequency, rate or extent of the formation of a cilium.

Genes annotated directly (1):
- glmR (GlmR transcriptional regulator): involved in, IMP PMID:14982774

Identifier: GO:0045724
Synonyms: up regulation of cilium assembly; up-regulation of cilium assembly; upregulation of cilium assembly
Parent terms: is a positive regulation of plasma membrane bounded cell projection assembly; is a regulation of cilium assembly; is a positive regulation of organelle assembly
Regulates: positively regulates cilium assembly
